# Escrt-i complex vps37a variant (ESCRT-IA)

Organism: Drosophila melanogaster
Source: FlyBase gene groups

Members (4):
- Vsp37A (Vacuolar protein sorting 37A)
- TSG101 (Tumor susceptibility gene 101)
- Mvb12 (Multivesicular body subunit 12)
- Vps28 (Vacuolar protein sorting 28)

Identifier: FBgg0001814
Parent terms: subgroup of Escrt-i complex (ESCRT-I)
